negative regulation of cytoplasmic mRNA processing body assembly
Mus musculus, Gene Ontology annotations

Any process that decreases the rate, frequency, or extent of the aggregation, arrangement and bonding together of proteins and RNA molecules to form a cytoplasmic mRNA processing body.

Identifier: GO:0010607
Parent terms: is a regulation of cytoplasmic mRNA processing body assembly; is a negative regulation of organelle assembly
Regulates: negatively regulates P-body assembly
Aspect: biological process
Evidence codes: IDA direct assay; IEA electronic annotation; ISO sequence orthology; ISS sequence or structural similarity

Genes annotated directly (2):
- Nbdy (negative regulator of P-body association): involved in, ISS; IEA; ISO
- Patl2 (protein associated with topoisomerase II homolog 2 (yeast)): acts upstream of or within, IDA PMID:20826699; ISO PMID:20826699
